GO term: L-asparagine transmembrane transporter activity
Species: Mus musculus
Database: Gene Ontology annotations
Description: Enables the transfer of L-asparagine from one side of a membrane to the other. L-asparagine is the L-enantiomer of alpha-aminosuccinamic acid.
Identifier: GO:0015182
Parent terms: is a neutral L-amino acid transmembrane transporter activity; is a L-amino acid transmembrane transporter activity
Child terms with annotated genes: L-asparagine, sodium:proton antiporter activity (2); L-asparagine:sodium symporter activity (5)
Aspect: molecular function
Evidence codes: IBA biological aspect of ancestor; IEA electronic annotation; ISO sequence orthology; ISS sequence or structural similarity

Genes annotated directly (4):
- Slc38a5 (solute carrier family 38, member 5): enables, IEA; ISO
- Slc38a9 (solute carrier family 38, member 9): enables, ISS; IEA; ISO
- Slc38a3 (solute carrier family 38, member 3): enables, IBA; ISO; IEA
- Slc38a7 (solute carrier family 38, member 7): enables, IBA

Further genes annotated to more specific terms (4):
Slc38a1 Slc38a2 Slc38a4 Slc6a15
